Organism: Mus musculus
Source: Alliance of Genome Resources curated wild-type expression
Aspect: anatomical structure

Genes expressed here (1):
- Pdgfra (platelet derived growth factor receptor, alpha polypeptide): (TS19, RNA in situ) PMID:1322269

Further genes annotated to more specific terms (4):
- Kdr (kinase insert domain protein receptor)
- Nrg1 (neuregulin 1)
- Nrp1 (neuropilin 1)
- Tll1 (tolloid-like)

Structure: right atrium auricular region
Identifier: EMAPA:17322
Parent terms: is a atrium auricular region; part of right atrium
Child terms with annotated genes: right atrium auricular region endocardial lining (4)
